Organism: Canis lupus familiaris
Source: Gene Ontology annotations
Aspect: biological process
Evidence codes: IBA biological aspect of ancestor; IEA electronic annotation; ISS sequence or structural similarity

Genes annotated directly (4):
- LHB (luteinizing hormone subunit beta): involved in, IBA
- FSHB (follicle stimulating hormone subunit beta): involved in, IBA
- KIT (KIT proto-oncogene, receptor tyrosine kinase): involved in, ISS; IEA
- LHCGR (luteinizing hormone/choriogonadotropin receptor): involved in, IBA; IEA

Genes annotated directly: involved in, IEA (8):
- EIF2B5 (eukaryotic translation initiation factor 2B subunit epsilon)
- LSM14B (LSM family member 14B)
- INHBA (inhibin subunit beta A)
- ZNF830 (zinc finger protein 830)
- CEBPB (CCAAT enhancer binding protein beta)
- NPR2 (natriuretic peptide receptor 2)
- EIF2B2 (eukaryotic translation initiation factor 2B subunit beta)
- NPPC (natriuretic peptide C)

Further genes annotated to more specific terms (1):
FSHR

GO term: ovarian follicle development
The process whose specific outcome is the progression of the ovarian follicle over time, from its formation to the mature structure.
Identifier: GO:0001541
Parent terms: is a animal gross anatomical part developmental process; part of female gonad development
Child terms with annotated genes: preantral ovarian follicle growth (1); antral ovarian follicle growth (2); follicle-stimulating hormone signaling pathway (2)
